DAGLA (Homo sapiens): relations recorded in curated interaction databases

DAGLA interacts with C3orf52 (BioGRID) [PMID 33961781]; CMTM7 (IntAct/BioGRID) [PMID 32296183]; FZR1 (BioGRID) [PMID 33306668]; HNRNPL (BioGRID) [PMID 28611215]; LHFPL5 (IntAct/BioGRID) [PMID 32296183]; MAL (IntAct/BioGRID) [PMID 32296183]; MALL (IntAct/BioGRID) [PMID 32296183]; MCOLN3 (IntAct/BioGRID) [PMID 26186194, 28514442, 33961781]; MOV10 (BioGRID) [PMID 22658674]; MS4A13 (IntAct/BioGRID) [PMID 32296183]; NXF1 (BioGRID) [PMID 22658674]; STOM (IntAct/BioGRID) [PMID 32296183]; TMEM218 (IntAct/BioGRID) [PMID 32296183]; TRARG1 (BioGRID) [PMID 32296183]; TTYH1 (BioGRID) [PMID 33961781]; UPK1B (IntAct/BioGRID) [PMID 32296183]; VIRMA (BioGRID) [PMID 29507755]; VMA21 (IntAct/BioGRID) [PMID 32296183]; ZNRF4 (IntAct/BioGRID) [PMID 28514442, 33961781].